Organism: Xenopus tropicalis
Source: Gene Ontology annotations
Aspect: biological process
Evidence codes: IBA biological aspect of ancestor

Genes annotated directly: involved in, IBA (4):
rhagl, rhag, rhd, rhcg

GO term: ammonium homeostasis
Any biological process involved in the maintenance of an internal steady state of ammonium.
Identifier: GO:0097272
Synonyms: ammonia homeostasis
Parent terms: is a inorganic ion homeostasis
